ica1
Homo sapiens, Harmonizome dataset GeneRIF Biological Term Annotations

islet cell autoantigen 1, 69kDa. This gene encodes a protein with an arfaptin homology domain that is found both in the cytosol and as membrane-bound form on the Golgi complex and immature secretory granules. This protein is believed to be an autoantigen in insulin-dependent diabetes mellitus and primary Sjogren's syndrome. Several transcript variants encoding two different isoforms have been found for this gene. [provided by RefSeq, Feb 2013] (NCBI Entrez Gene Database, 3382)

Set type: biological term
Association: gene-biological term associations from literature-supported statements describing functions of genes
Measurement: association by literature curation

Genes (3):
AIRE, GLCCI1, ICA1
